GO term: positive regulation of osteoblast differentiation
Species: Macaca mulatta
Database: Gene Ontology annotations
Description: Any process that activates or increases the frequency, rate or extent of osteoblast differentiation.
Identifier: GO:0045669
Synonyms: up regulation of osteoblast differentiation; up-regulation of osteoblast differentiation; upregulation of osteoblast differentiation
Parent terms: is a positive regulation of cell differentiation; is a regulation of osteoblast differentiation
Regulates: positively regulates osteoblast differentiation
Aspect: biological process
Evidence codes: IBA biological aspect of ancestor; IEA electronic annotation; ISS sequence or structural similarity

Genes annotated directly (4):
- TMEM119 (transmembrane protein 119): involved in, IBA; IEA
- GDF10 (growth differentiation factor 10): involved in, IBA
- ATRAID (all-trans retinoic acid induced differentiation factor): involved in, IBA; IEA
- OXTR (oxytocin receptor): involved in, IEA; ISS

Genes annotated directly: involved in, IEA (39):
- LTF (lactotransferrin)
- FBN2 (fibrillin 2)
- SUCO (SUN domain containing ossification factor)
- WWTR1 (WW domain containing transcription regulator 1)
- CNR2 (cannabinoid receptor 2)
- DDR2 (discoidin domain receptor tyrosine kinase 2)
- WNT4 (Wnt family member 4)
- TAOK3 (TAO kinase 3)
- FERMT2 (FERM domain containing kindlin 2)
- ACVR2A (activin A receptor type 2A)
- IL6ST (interleukin 6 cytokine family signal transducer)
- FBXO5 (F-box protein 5)
- IGF1 (insulin like growth factor 1)
- BMPR1A (bone morphogenetic protein receptor type 1A)
- NELL1 (neural EGFL like 1)
- ILK (integrin linked kinase)
- PRKD1 (protein kinase D1)
- ACVR2B (activin A receptor type 2B)
- CCN1 (cellular communication network factor 1)
- ACVR1 (activin A receptor type 1)
- SOX11 (SRY-box transcription factor 11)
- LRP5 (LDL receptor related protein 5)
- BMP6 (bone morphogenetic protein 6)
- SMAD5 (SMAD family member 5)
- BMPR1B (bone morphogenetic protein receptor type 1B)
- BMPR2 (bone morphogenetic protein receptor type 2)
- YAP1 (Yes1 associated transcriptional regulator)
- DNAI3 (dynein axonemal intermediate chain 3)
- BMP7 (bone morphogenetic protein 7)
- ZHX3 (zinc fingers and homeoboxes 3)
- BMP4 (bone morphogenetic protein 4)
- CCN4 (cellular communication network factor 4)
- LRP3 (LDL receptor related protein 3)
- PRMT3 (protein arginine methyltransferase 3)
- WNT3 (Wnt family member 3)
- RUNX2 (RUNX family transcription factor 2)
- FFAR4 (free fatty acid receptor 4)
- TP63 (tumor protein p63)
- SCUBE3 (signal peptide, CUB domain and EGF like domain containing 3)
